muscle tissue morphogenesis
Homo sapiens, miEAA, miRPathDB GO Biological process mature

microRNAs (9):
hsa-miR-144-3p, hsa-miR-146a-5p, hsa-miR-181a-5p, hsa-miR-199a-5p, hsa-miR-200c-3p, hsa-miR-29b-1-5p, hsa-miR-422a, hsa-miR-574-3p, hsa-miR-6761-3p
